Organism: Homo sapiens
Source: miEAA, GO Annotations indirect mature

microRNAs (203):
hsa-miR-3622b-5p, hsa-miR-155-5p, hsa-miR-3921, hsa-miR-615-3p, hsa-miR-574-5p, hsa-miR-5196-5p, hsa-miR-3122, hsa-miR-1-5p, hsa-miR-371a-5p, hsa-miR-671-3p, hsa-miR-146b-5p, hsa-miR-619-5p, hsa-miR-133a-5p, hsa-miR-6730-3p, hsa-miR-744-5p, hsa-miR-6506-5p, hsa-miR-500b-3p, hsa-miR-3200-5p, hsa-miR-501-5p, hsa-miR-4778-3p, hsa-miR-6854-5p, hsa-miR-520b-3p, hsa-miR-363-3p, hsa-miR-8069, hsa-miR-6879-3p,
hsa-miR-146a-5p, hsa-miR-544b, hsa-miR-1302, hsa-miR-6878-3p, hsa-miR-512-3p, hsa-miR-4286, hsa-miR-125a-3p, hsa-miR-6727-5p, hsa-miR-218-5p, hsa-miR-670-3p, hsa-miR-887-5p, hsa-miR-6867-5p, hsa-miR-496, hsa-miR-147a, hsa-miR-3915, hsa-miR-4455, hsa-miR-8055, hsa-miR-5705, hsa-miR-6828-5p, hsa-miR-3151-3p, hsa-miR-3934-3p, hsa-miR-3928-3p, hsa-miR-3663-5p, hsa-miR-27a-5p, hsa-miR-875-5p,
hsa-miR-4298, hsa-miR-16-5p, hsa-miR-222-3p, hsa-miR-1322, hsa-miR-200a-3p, hsa-miR-6815-3p, hsa-let-7a-5p, hsa-miR-5089-5p, hsa-miR-6131, hsa-miR-4290, hsa-miR-302b-3p, hsa-miR-3664-3p, hsa-miR-6864-3p, hsa-miR-1-3p, hsa-miR-1199-5p, hsa-miR-450a-1-3p, hsa-miR-6778-3p, hsa-miR-4787-5p, hsa-miR-627-5p, hsa-miR-6821-3p, hsa-miR-2861, hsa-miR-4747-5p, hsa-miR-6744-3p, hsa-miR-4762-3p, hsa-miR-1272,
hsa-miR-4526, hsa-miR-6165, hsa-miR-520c-3p, hsa-miR-7855-5p, hsa-miR-223-5p, hsa-miR-924, hsa-miR-30a-5p, hsa-miR-1200, hsa-miR-200c-3p, hsa-miR-4714-3p, hsa-miR-6871-5p, hsa-miR-2392, hsa-miR-27a-3p, hsa-miR-145-5p, hsa-miR-3672, hsa-miR-4325, hsa-miR-6807-5p, hsa-miR-7977, hsa-miR-302a-3p, hsa-miR-520a-3p, hsa-miR-122-5p, hsa-miR-6849-3p, hsa-miR-581, hsa-miR-6818-5p, hsa-miR-148b-3p,
hsa-miR-4294, hsa-miR-1251-3p, hsa-miR-6513-5p, hsa-miR-135b-5p, hsa-miR-8086, hsa-miR-335-5p, hsa-miR-3192-3p, hsa-miR-640, hsa-miR-302c-3p, hsa-miR-3934-5p, hsa-miR-3064-5p, hsa-miR-7-5p, hsa-miR-7703, hsa-miR-149-5p, hsa-miR-769-3p, hsa-miR-128-3p, hsa-miR-302d-3p, hsa-miR-133b, hsa-miR-32-5p, hsa-miR-6804-3p, hsa-miR-6793-3p, hsa-miR-6716-5p, hsa-miR-1207-3p, hsa-miR-373-3p, hsa-miR-135a-5p,
hsa-miR-186-5p, hsa-miR-4324, hsa-miR-4710, hsa-miR-6843-3p, hsa-miR-616-5p, hsa-miR-760, hsa-miR-132-3p, hsa-miR-873-5p, hsa-miR-27b-3p, hsa-miR-101-3p, hsa-miR-125b-5p, hsa-miR-6719-3p, hsa-miR-107, hsa-miR-542-5p, hsa-miR-324-3p, hsa-miR-133a-3p, hsa-miR-372-5p, hsa-miR-4653-5p, hsa-miR-125a-5p, hsa-miR-520d-3p, hsa-miR-372-3p, hsa-miR-92a-3p, hsa-miR-215-3p, hsa-miR-4757-5p, hsa-miR-6875-3p,
hsa-miR-6751-3p, hsa-miR-193b-3p, hsa-miR-4436a, hsa-miR-378a-5p, hsa-miR-103a-3p, hsa-miR-3065-3p, hsa-miR-6504-5p, hsa-miR-1197, hsa-miR-3152-3p, hsa-miR-373-5p, hsa-miR-6848-3p, hsa-miR-302e, hsa-miR-764, hsa-miR-5000-3p, hsa-miR-8057, hsa-miR-4648, hsa-miR-137-3p, hsa-miR-212-5p, hsa-miR-26b-5p, hsa-miR-194-5p, hsa-miR-21-5p, hsa-miR-491-5p, hsa-miR-124-3p, hsa-miR-6773-3p, hsa-miR-6822-3p,
hsa-miR-219a-5p, hsa-miR-371b-5p, hsa-let-7b-5p, hsa-miR-4682, hsa-miR-574-3p, hsa-miR-4766-5p, hsa-miR-367-3p, hsa-miR-92b-3p, hsa-miR-203a-3p, hsa-miR-301b-3p, hsa-miR-664a-5p, hsa-miR-4794, hsa-miR-3670, hsa-miR-25-3p, hsa-miR-1226-3p, hsa-miR-520e-3p, hsa-miR-3614-3p, hsa-miR-34a-3p, hsa-miR-6782-3p, hsa-miR-6790-3p, hsa-miR-129-5p, hsa-miR-3913-5p, hsa-miR-7-1-3p, hsa-miR-331-3p, hsa-miR-26a-5p,
hsa-miR-3660, hsa-miR-103a-2-5p, hsa-miR-511-3p

microRNA set: regulation of phosphatidylinositol 3-kinase signaling (GO:0014066)
